abnormality of the femoral neck or head region
Homo sapiens, Harmonizome dataset GWASdb SNP-Phenotype Associations

Link: http://jjwanglab.org/gwasdb/gwasdb2/gwasdb2/go_trait/HP:0003366
Set type: phenotype
Association: gene-phenotype associations by manual GWAS curation
Measurement: genetic association by data aggregation from genome-wide association and other genetic association studies

Genes (71):
NRCAM, RTP3, LRRC2, CYP2C8, LINGO2, UMOD, TRAPPC9, HK2, SPMIP2, PDE4D, DOK6, ACSF3, CNST, GYPC, PLPPR1, CALHM4, FA2H, DLGAP1, RXFP2, ROBO2, PPARD, MSRA, CHL1, SGCG, C12orf42,
ADCY8, CDH13, LINC00540, RSPO2, TESK2, ADAMTS16, CALCA, PACRG, PTPRT, FLJ32955, BMPER, ABI3BP, RWDD1, RSPH4A, PNPLA6, RBFOX2, FOXP1, TLN2, DNER, RHOG, TSPAN15, MEGF11, CMTM8, HTR7, GSTM1,
SGCD, CREB5, RBFOX1, RRBP1, DENND1A, LRBA, KPNA5, TCF7L1, CDCP1, HNF1B, PDZRN4, ROR1, GOLM1, SMG6, PRKCB, BNC2, KCNAB2, PLCE1, KAT2B, RAI14, LTF
